microRNA set: CNBP
Species: Homo sapiens
Database: miEAA, miRTarBase mature

microRNAs (191):
hsa-miR-6788-5p, hsa-miR-1273h-5p, hsa-miR-4472, hsa-miR-588, hsa-miR-6129, hsa-miR-5681b, hsa-miR-3680-3p, hsa-miR-4422, hsa-miR-3126-5p, hsa-miR-3160-3p, hsa-miR-6888-3p, hsa-miR-3689b-3p, hsa-miR-7851-3p, hsa-miR-6875-5p, hsa-miR-4793-3p, hsa-miR-5692a, hsa-miR-6797-5p, hsa-miR-6790-3p, hsa-miR-6848-5p, hsa-miR-4533, hsa-miR-4522, hsa-miR-6513-5p, hsa-miR-4756-5p, hsa-miR-100-3p, hsa-miR-4638-5p,
hsa-miR-149-3p, hsa-miR-1286, hsa-miR-558, hsa-miR-369-3p, hsa-miR-3913-5p, hsa-miR-29c-3p, hsa-miR-495-3p, hsa-miR-4756-3p, hsa-miR-30c-2-3p, hsa-miR-4656, hsa-miR-25-5p, hsa-miR-3689a-3p, hsa-miR-6807-5p, hsa-miR-6756-5p, hsa-miR-6799-5p, hsa-miR-185-3p, hsa-miR-302b-5p, hsa-miR-3148, hsa-miR-3664-5p, hsa-miR-6510-3p, hsa-miR-3187-3p, hsa-miR-29b-3p, hsa-miR-455-3p, hsa-miR-5583-3p, hsa-miR-4695-5p,
hsa-miR-6795-5p, hsa-miR-31-5p, hsa-miR-6086, hsa-miR-6130, hsa-miR-5572, hsa-miR-30c-1-3p, hsa-miR-186-5p, hsa-miR-6780a-5p, hsa-miR-4435, hsa-miR-6846-5p, hsa-miR-4524a-3p, hsa-miR-4739, hsa-miR-3120-5p, hsa-miR-6887-3p, hsa-miR-4701-5p, hsa-miR-450b-5p, hsa-miR-450a-2-3p, hsa-miR-4696, hsa-miR-377-5p, hsa-miR-7106-5p, hsa-let-7a-5p, hsa-miR-4432, hsa-miR-4651, hsa-miR-6134, hsa-miR-1304-3p,
hsa-miR-4733-3p, hsa-miR-6499-3p, hsa-miR-6888-5p, hsa-miR-6826-3p, hsa-miR-4767, hsa-miR-892c-5p, hsa-miR-7847-3p, hsa-miR-7109-5p, hsa-miR-6732-5p, hsa-miR-1252-5p, hsa-miR-302d-5p, hsa-miR-4433a-3p, hsa-miR-6782-3p, hsa-miR-3658, hsa-miR-7703, hsa-miR-197-3p, hsa-miR-6842-5p, hsa-miR-891a-3p, hsa-miR-3187-5p, hsa-miR-6751-5p, hsa-miR-651-3p, hsa-miR-4728-5p, hsa-miR-6860, hsa-miR-196a-3p, hsa-miR-6885-5p,
hsa-miR-4487, hsa-miR-2276-3p, hsa-miR-29a-3p, hsa-miR-4447, hsa-miR-323a-3p, hsa-miR-6890-3p, hsa-miR-6766-5p, hsa-miR-6745, hsa-miR-1275, hsa-miR-4260, hsa-miR-6133, hsa-miR-184, hsa-miR-6861-3p, hsa-miR-564, hsa-miR-454-5p, hsa-miR-374c-5p, hsa-miR-6803-5p, hsa-miR-3919, hsa-miR-6887-5p, hsa-miR-5681a, hsa-miR-363-5p, hsa-miR-4665-5p, hsa-miR-1321, hsa-miR-490-3p, hsa-miR-548s,
hsa-miR-7-2-3p, hsa-miR-3672, hsa-miR-3122, hsa-miR-608, hsa-miR-6516-5p, hsa-miR-887-5p, hsa-miR-5688, hsa-miR-4768-3p, hsa-let-7e-5p, hsa-miR-6795-3p, hsa-miR-7854-3p, hsa-miR-328-5p, hsa-miR-143-5p, hsa-miR-6785-5p, hsa-miR-450a-1-3p, hsa-miR-1226-3p, hsa-miR-507, hsa-miR-7-1-3p, hsa-miR-4662a-3p, hsa-miR-3689d, hsa-miR-26a-5p, hsa-miR-655-3p, hsa-miR-330-3p, hsa-miR-6125, hsa-miR-6864-3p,
hsa-miR-1285-3p, hsa-miR-764, hsa-miR-665, hsa-miR-596, hsa-miR-5189-3p, hsa-miR-4329, hsa-miR-5197-5p, hsa-miR-4282, hsa-miR-92a-2-5p, hsa-miR-6883-5p, hsa-miR-889-3p, hsa-miR-877-3p, hsa-miR-6779-5p, hsa-miR-4709-3p, hsa-miR-92b-5p, hsa-miR-6752-5p, hsa-miR-6880-5p, hsa-miR-769-5p, hsa-miR-6851-5p, hsa-miR-1249-5p, hsa-miR-6741-3p, hsa-miR-4510, hsa-miR-557, hsa-miR-5682, hsa-miR-5189-5p,
hsa-miR-7110-5p, hsa-miR-3618, hsa-miR-5579-5p, hsa-miR-6883-3p, hsa-miR-6871-3p, hsa-miR-612, hsa-miR-4325, hsa-miR-183-5p, hsa-miR-3145-5p, hsa-miR-5186, hsa-miR-6127, hsa-miR-4517, hsa-miR-658, hsa-miR-939-3p, hsa-miR-30b-3p, hsa-miR-3689c
